Organism: Mus musculus
Source: miEAA, miRWalk GO mature

microRNAs (28):
- mmu-let-7b-5p
- mmu-let-7d-5p
- mmu-miR-124-3p
- mmu-miR-136-5p
- mmu-miR-150-5p
- mmu-miR-15a-5p
- mmu-miR-16-5p
- mmu-miR-17-5p
- mmu-miR-181a-5p
- mmu-miR-19b-3p
- mmu-miR-206-3p
- mmu-miR-20b-5p
- mmu-miR-24-3p
- mmu-miR-26a-5p
- mmu-miR-301b-3p
- mmu-miR-30a-5p
- mmu-miR-30d-5p
- mmu-miR-324-3p
- mmu-miR-340-5p
- mmu-miR-34b-5p
- mmu-miR-362-5p
- mmu-miR-381-3p
- mmu-miR-425-5p
- mmu-miR-495-3p
- mmu-miR-541-5p
- mmu-miR-7b-5p
- mmu-miR-9-5p
- mmu-miR-93-5p

microRNA set: GO0007610 behavior
